# 1,2-bis(2-aminophenoxy)ethane N,N,N',N'-tetraacetic acid acetoxymethyl ester

Organism: Homo sapiens
Source: Harmonizome dataset CTD Gene-Chemical Interactions
Set type: chemical
Association: gene-chemical associations by manual literature curation
Measurement: association by literature curation

Genes (77):
ABCB11, ADCYAP1, ADRA1A, AKT1, ALB, ATP2A2, BAX, BCL2, BCL2L1, CAMK1, CAMK2A, CAMP, CASP12, CASP3, CASP8, CASP9, CCL1, CDH1, CDH2, CFTR, CHRNA5, CHRNA7, COL6A3, CREB1, CSF2,
CXCL8, CYCS, CYP1A1, DDIT3, EDN1, EGF, EIF4EBP1, ENPP2, FAS, FASLG, FOS, GADD45A, GFAP, GJA1, HMOX1, HRH1, HSPA5, HTR2B, IL1B, IL4, ITGB2, JUN, KDR, LEP, MAP2K1,
MAPK1, MAPK14, MAPK3, MAPK8, MAPK9, MMP9, MTOR, NEFL, NEFM, NFATC3, NFKBIA, NOS3, NR3C1, P2RY1, PARP1, PLA2G1B, PRKCA, PRKCB, RAP1A, RELA, RPS6KB1, TJP1, TNF, TRPV1, VCAM1,
VEGFA, VIM

Link: http://ctdbase.org/detail.go?type=chem&acc=C070379
